ST7-OT4 (Homo sapiens): relations recorded in curated interaction databases

ST7-OT4 interacts with HNRNPL (BioGRID) [PMID 28611215].